Transcription factor: ZNF740 (zinc finger protein 740)
Species: Homo sapiens
Database: ChEA3 tissue library, innate immunity
Content: genes co-expressed with the factor in samples of this tissue

Co-expressed genes (300):
CTCF, CHD4, ZNF609, HNRNPUL1, UBE4B, DDX42, DCAF8, PBX2, FBXW2, DDX17, SP1, EP400, ZMYM3, MARF1, XPO7, GTF3C1, LARP1, BAZ1B, EIF2AK1, SLC35E2B, CTC-471F3.5, GTF2I, PRRC2A, SMARCA2, WDR82,
PRR12, GATAD2B, TRIM66, PPP1R9B, MRTFB, RBM26, MBTPS1, CBL, SNRNP200, TOPBP1, WNK1, ZNF217, XPO1, RPRD2, PYGO2, ARID1A, HMG20A, HP1BP3, SMARCC1, EEF1G, ZC3H11A, NR2C2, ZMYND8, ANKRD17, TNRC18,
MBTD1, SRRM2, TASOR, MZF1, PHF12, TRIM8, EEF2, GIT1, NSD1, CDK19, ARAP3, SREBF2, KPNB1, SIN3A, EIF4G2, NARS1, SPEN, CASTOR2, CHAMP1, MCM3AP, HDGF, TRRAP, SRCAP, LONRF2, TIAL1,
HERC2P2, DDX39B, CELF1, RFX7, ASS1, DCAF7, MEN1, BIVM-ERCC5, SUDS3, UBTF, MT-ND4, ZNF251, EIF4EBP2, SSRP1, PRDM10, R3HDM2, DUXAP9, BAG6, TSHZ1, XPOT, FOXK2, NFATC3, KDM2A, PTP4A2, PPP5C,
SRSF9, ZNF24, ATP8B2, EHMT2, LIG3, RGP1, POM121, MDN1, NOP9, PABIR2, SMARCAD1, RP4-657E11.10, KHDC4, ZNF197, ZNF229, ITGAL, SUPT16H, TMX3, RANBP9, MDC1, EIF4B, UBAP2L, CIC, CFAP44, RNF214,
ZBTB44, WDR26, USP13, DPY19L3, ZNF512B, LDB1, BPNT2, COPS7B, MLEC, SUPT20H, MED24, ANKRD13B, IRF2BP2, ARHGEF7, HNRNPU, EPRS1, TMED8, SETDB1, IPO8, SF3B1, GSE1, POM121C, EIF4G3, PHF21A, LENG8,
ILF3, PUM2, TAF1, L3MBTL3, RABL2A, U2AF2, PKM, SSBP3, ZBTB7B, SRSF1, HERC2P9, MEF2D, HECTD4, SMARCA4, LRP8, TCF20, ANP32A, ZSCAN29, ZKSCAN8, PCNT, USP34, CMTM1, CSNK2A1, PDS5A, CAPRIN1,
UBXN2B, NSUN5P1, KDM3B, SF3B2, RBM33, PABPC1, TFCP2, TPR, CHD8, CCDC14, NBR1, MARS1, MINDY2, DUSP7, RPL7L1, CLPX, CCDC88C, IPO9, SLC35E1, CNTNAP4, TNRC6A, PLPP6, FAN1, ARHGEF40, MED12,
POLR2B, NONO, ASB1, AARS1, DLG1, TBL1XR1, BCR, NPEPPS, UBXN7, TSSK4, CCAR1, AP3M1, PDCD7, GPATCH8, UBE2G2, EEF1A1, PRAME, ATXN2, WASH5P, DBT, CNOT6, ENTPD4, AKAP11, INCENP, NUDT4,
PPP2R5D, DIP2A, U2SURP, ZMYM4, ZNF362, CIZ1, RAPGEFL1, EXOC7, IREB2, CBX8, PARP1, SLTM, TMEM248, DROSHA, ZNF518A, TTC14, ZNF561, ZBTB12, TRIM33, HIPK1, GCN1, KMT2C, SH3BP5L, SBF1, PATZ1,
ADNP, PRRC2C, VPS26B, ZKSCAN1, RAB5B, SMC1A, PRKCA, SERINC3, CBR4, ACLY, DCAF12, GON4L, PEX1, MGAT3, SRP72, KDM4A, FRY, SELENON, SOCS7, RERE, RANBP6, ATXN7L3, MTDH, TOMM20, CICP16,
MT-ND5, SPRY4, AKAP1, PAK2, SNRNP48, CEP85, ITGA7, TSC2, RPL37, GPATCH11, QSER1, ACACA, AL365181.1, KIAA1143, RALBP1, GLYR1, TOP2B, IGSF10, EMSY, PCBP2, HNRNPA1, CDK13, TUBGCP3, TERF2, PCMTD2
